Organism: Homo sapiens
Source: Harmonizome dataset HPO Gene-Disease Associations
Set type: phenotype
Association: gene-phenotype associations by mapping disease genes to disease phenotypes
Measurement: association by data aggregation

Genes (23):
- ADAMTS10 (ADAM metallopeptidase with thrombospondin type 1 motif 10)
- SMAD4 (SMAD family member 4)
- SNIP1 (Smad nuclear interacting protein 1)
- NPHP3 (nephrocystin 3)
- CHST3 (carbohydrate sulfotransferase 3)
- LTBP2 (latent transforming growth factor beta binding protein 2)
- FBN1 (fibrillin 1)
- IDUA (alpha-L-iduronidase)
- FBLN5 (fibulin 5)
- CBL (Cbl proto-oncogene)
- ANKS6 (ankyrin repeat and sterile alpha motif domain containing 6)
- VWF (von Willebrand factor)
- SLC2A10 (solute carrier family 2 member 10)
- ESCO2 (establishment of sister chromatid cohesion N-acetyltransferase 2)
- GLB1 (galactosidase beta 1)
- GNPTG (N-acetylglucosamine-1-phosphate transferase subunit gamma)
- ELN (elastin)
- NR2F2 (nuclear receptor subfamily 2 group F member 2)
- ADAMTSL2 (ADAMTS like 2)
- CYP24A1 (cytochrome P450 family 24 subfamily A member 1)
- WASHC5 (WASH complex subunit 5)
- ACTB (actin beta)
- GBA1 (glucosylceramidase beta 1)

Gene list: aortic valve stenosis
An aortic valve disease that has_physical_basis_in incomplete opening of the aortic valve. (Human Disease Ontology, DOID_1712)
Link: http://compbio.charite.de/hpoweb/showterm?id=HP:0001650
